Organism: Homo sapiens
Source: Enrichr library ARCHS4 IDG Coexp
Set type: genes whose expression correlates most with the named gene across public RNA-seq samples
Resource: http://amp.pharm.mssm.edu/archs4

Genes (299):
ABCC11, ABCC12, AC005077.14, AC007881.4, AC009014.3, AC105402.2, ACAP3, ADAMTS10, ADAMTS13, ADGRB2, AGAP3, AJM1, AKAP8L, AMH, AMZ1, ANAPC2, ANKRD11, ANKRD13B, ANKRD20A11P, ANKRD24, ANKRD30A, ANTKMT, AP2A1, APC2, ARFGAP1,
ARHGAP33, ARHGAP40, ASPSCR1, ATN1, ATP8A2P1, B3GAT1, B4GALNT3, B4GALNT4, BAP1, BBC3, BRSK1, BTBD2, CABIN1, CACNG7, CAMTA2, CARMIL3, CCDC136, CCDC188, CCDC74B, CCNP, CDK10, CDK11B, CERS1, CHD5, CHRD,
CIC, CLASRP, CNIH2, CPHL1P, CPT1B, CRACR2B, CSNK1E, CSNK1G2, CTD-3018O17.5, CTXN1, D2HGDH, DCST2, DENND6B, DMPK, DMWD, DNAJB2, DNAJB8, DNAJC4, DRD1, E4F1, EBF4, EEF1A1P41, EFS, ELAVL3, ELMO3,
EME2, ESPNP, EVI5L, EVL, EWSR1, FAM238A, FBF1, FBRS, FBRSL1, FBXL17, FBXW5, FHIP2B, FZR1, GADD45G, GDI1, GDPGP1, GIGYF1, GLI4, GNAZ, GOLM2, GPR137, HAGHL, HDAC10, HDAC11, HGS,
HID1, HIP1R, HOOK2, HSF4, IDUA, INTS1, INTS11, ISLR2, KAT2A, KDM4B, KIF12, KIFC2, KLC2, KLHL17, KLHL22, KMT2B, KMT5C, KRT8P2, LEMD2, LENG8, LMF2, LMNTD2, LMTK1, LRP3, LRRC4B,
LRRC75B, LTBP3, LUC7L, LZTR1, LZTS2, MAN2C1, MAP2K2, MAP3K10, MAP7D1, MAPK11, MAPK3, MAPK8IP3, METRN, MIB2, MLPH, MMP17, MTA1, MTND2P31, MXD4, MYO15B, MZF1, NAT14, NECAB3, NEURL4, NISCH,
NKX6-2, NOXA1, NPB, NPDC1, NPHP4, NPIPA1, NPIPA3, NPIPB4, NRBP2, NTN5, NUMA1, OBSL1, OPRL1, OR51B6, PACS2, PCSK4, PGGHG, PHF1, PICK1, PIDD1, PIGQ, PILRB, PKD1, PLA2G6, PLEKHN1,
PLXNB1, PLXNB3, PNPLA7, POTEJ, PPDPF, PPP1R12C, PPP1R16A, PPP1R37, PPP2R5B, PRR12, PRR36, PRRT2, PTMS, PTOV1, RAB11FIP3, RABL6, RALGDS, RAPGEF3, RASSF7, RBM10, RERE, REXO1, RFLNA, RFNG, RGL2,
RGL3, RGS11, RHBDL1, RHOT1P1, RHOT2, RHPN1, RING1, RNF208, ROGDI, RP11-170N16.1, RP11-295K3.1, RP11-438P9.1, RP11-544A12.5, RP11-573G6.2, RP11-638I2.10, RP3-403A15.1, RPL21P40, RPS15A, RPS15AP38, RPS16P9, RSPO3, RTEL1, RTEL1-TNFRSF6B, RTP5, RUNDC3A,
SCAF1, SCRIB, SELENOO, SF3A2, SGSM2, SH2B1, SH3GLB2, SHC2, SIN3B, SINHCAFP3, SIX5, SLC22A17, SLC22A9, SLC25A29, SLC2A4RG, SNAPC4, SNRNP70, SORBS3, SPACA4, SPATA20, SPATA21, SPATA31E1, SPRED3, SSH3, STK3,
STMN3, STPG3, SYCP2, SYMPK, SYNGAP1, TAB1, TAC3, TAF1C, TAF4, TAOK2, TBC1D17, TBC1D3L, TBKBP1, TCF25, TELO2, THBS3, TMEM175, TMEM259, TMEM63C, TMEM94, TNK2, TNRC18, TOLLIP, TOM1L2, TP53I13,
TRIM17, TSC2, TTC9B, TTLL3, TUBGCP6, UBALD1, ULK1, VWA5B1, WASH6P, WASH7P, WFIKKN1, YIPF7, ZBTB47, ZDHHC8, ZFTRAF1, ZMIZ2, ZNF316, ZNF358, ZNF444, ZNF513, ZNF692, ZNF771, ZNF865, ZSWIM8

Set: SCNN1D IDG ionchannel ARCHS4 coexpression
